nutrient uptake: increased (glucose)
Saccharomyces cerevisiae S288C, Saccharomyces Genome Database phenotype annotations

Parent terms: is a nutrient uptake: increased

Genes whose perturbation gives this phenotype (2):
- KCS1 (inositol polyphosphate kinase KCS1): null, classical genetics PMID:33464427
- ARG82 (inositol polyphosphate multikinase): null, classical genetics PMID:33464427
